# molecular sequestering activity

Organism: Macaca mulatta
Source: Gene Ontology annotations
Aspect: molecular function
Evidence codes: IBA biological aspect of ancestor; IEA electronic annotation

Binding to a specific molecule to prevent it from interacting with other partners or to inhibit its localization to the area of the cell or complex where it is active.

Genes annotated directly (2):
- TSSC4 (tumor suppressing subtransferable candidate 4): enables, IBA; IEA
- WDR44 (WD repeat domain 44): enables, IBA; IEA

Genes annotated directly: enables, IEA (11):
TRIM15 NFKBIA USP9X HSPBP1 EPN1 NOSIP PRDX4 SQSTM1 TTR CD69 XAF1

Further genes annotated to more specific terms (74):
- A0A5F8APL3
- ACKR2 (atypical chemokine receptor 2)
- ACKR5 (atypical chemokine receptor 5)
- ADARB2 (adenosine deaminase RNA specific B2 (inactive))
- BRAP (BRCA1 associated protein)
- CASQ1 (calsequestrin 1)
- CASQ2 (calsequestrin 2)
- CD46 (CD46 molecule)
- CDKN1A (cyclin dependent kinase inhibitor 1A)
- CER1 (cerberus 1, DAN family BMP antagonist)
- CLU (clusterin)
- CTLA4 (cytotoxic T-lymphocyte associated protein 4)
- CTNND1 (catenin delta 1)
- DBN1 (drebrin 1)
- DZIP1 (DAZ interacting zinc finger protein 1)
- FLNA (filamin A)
- FRMD1 (FERM domain containing 1)
- FRMD6 (FERM domain containing 6)
- FSTL4 (follistatin like 4)
- FTH1 (ferritin heavy chain 1)
- GABARAP (GABA type A receptor-associated protein)
- GADD45A (growth arrest and DNA damage inducible alpha)
- GADD45B (growth arrest and DNA damage inducible beta)
- GADD45G (growth arrest and DNA damage inducible gamma)
- GREM1 (gremlin 1, DAN family BMP antagonist)
- GREM2 (gremlin 2, DAN family BMP antagonist)
- HSPA5 (heat shock protein family A (Hsp70) member 5)
- IFIT1 (interferon induced protein with tetratricopeptide repeats 1)
- INHA (inhibin subunit alpha)
- INHBA (inhibin subunit beta A)
- INSIG1 (insulin induced gene 1)
- INSIG2 (insulin induced gene 2)
- LAPTM5 (lysosomal protein transmembrane 5)
- LCN2 (lipocalin 2)
- LOC106995404
- LRRC15 (leucine rich repeat containing 15)
- MDFI (MyoD family inhibitor)
- MGRN1 (mahogunin ring finger 1)
- NAGLU (N-acetyl-alpha-glucosaminidase)
- NCK1 (NCK adaptor protein 1)
- NFKBIE (NFKB inhibitor epsilon)
- NPR3 (natriuretic peptide receptor 3)
- PDCD5 (programmed cell death 5)
- PLIN1 (perilipin 1)
- PMEPA1 (prostate transmembrane protein, androgen induced 1)
- PXN (paxillin)
- SAG (S-antigen visual arrestin)
- SEC14L1 (SEC14 like lipid binding 1)
- SESN2 (sestrin 2)
- SFN (stratifin)
- SLC39A4 (solute carrier family 39 member 4)
- SMAD6 (SMAD family member 6)
- SMO (smoothened, frizzled class receptor)
- SNCA (synuclein alpha)
- SPI1 (Spi-1 proto-oncogene)
- SRI (sorcin)
- STAT3 (signal transducer and activator of transcription 3)
- STK11IP (serine/threonine kinase 11 interacting protein)
- SUFU (SUFU negative regulator of hedgehog signaling)
- TARBP2 (TARBP2 subunit of RISC loading complex)
- TMC8 (transmembrane channel like 8)
- TMSB10 (thymosin beta 10)
- TMSB15A (thymosin beta 15A)
- TMSB4X (thymosin beta 4 X-linked)
- TNFRSF6B (TNF receptor superfamily member 6b)
- TTC36 (tetratricopeptide repeat domain 36)
- UPF3A (UPF3A regulator of nonsense mediated mRNA decay)
- VOPP1 (VOPP1 WW domain binding protein)
- YWHAB (tyrosine 3-monooxygenase/tryptophan 5-monooxygenase activation protein beta)
- YWHAE (tyrosine 3-monooxygenase/tryptophan 5-monooxygenase activation protein epsilon)
- YWHAG (tyrosine 3-monooxygenase/tryptophan 5-monooxygenase activation protein gamma)
- YWHAZ (tyrosine 3-monooxygenase/tryptophan 5-monooxygenase activation protein zeta)
- ZNFX1 (zinc finger NFX1-type containing 1)
- ZNRD2 (zinc ribbon domain containing 2)

Identifier: GO:0140313
Parent terms: is a molecular_function
Child terms with annotated genes: protein sequestering activity (61); receptor decoy activity (5); metal ion sequestering activity (7); RNA sequestering activity (3)
